# OSR2 (odd-skipped related transciption factor 2) (part 1 of 2)

Organism: Homo sapiens
Source: GTRD 20.06
Method: at least one ChIP-seq meta-cluster of the factor in the promoter, -1000 to +100 bp from the transcription start site

Bound genes (5937):
A2M-AS1 A2ML1 AAAS ABAT ABCA10 ABCA15P ABCA17P ABCA3 ABCA7 ABCB10 ABCB7 ABCB9 ABCC10 ABCC5-AS1 ABCD2 ABCD3 ABCF1 ABCG4 ABHD10 ABHD12 ABHD13 ABHD16A ABHD17B ABHD17C ABHD2
ABHD3 ABLIM1 ABLIM2 ABR ABRACL ABTB2 ABTB3 AC004160.1 AC004241.4 AC004803.1 AC004832.4 AC004839.2 AC004870.4 AC005224.1 AC005256.1 AC005280.1 AC005330.1 AC005392.3 AC005540.1 AC005597.1 AC005632.3 AC005736.2 AC005837.4 AC005856.1 AC005920.1
AC006449.6 AC006504.7 AC007686.3 AC007881.3 AC008115.3 AC008154.2 AC008507.2 AC008622.2 AC008686.1 AC008764.7 AC009097.4 AC009120.2 AC009126.1 AC009133.2 AC009133.4 AC009163.4 AC009163.6 AC009269.5 AC009403.2 AC009495.3 AC009560.1 AC009570.1 AC009812.1 AC009961.1 AC010223.1
AC010271.2 AC010319.3 AC010504.1 AC010761.2 AC010883.1 AC010997.3 AC011445.2 AC011450.1 AC011474.2 AC011500.3 AC011518.1 AC012368.1 AC012409.1 AC012456.2 AC012508.2 AC013565.3 AC016027.1 AC016257.1 AC016526.4 AC016831.1 AC018653.3 AC018730.1 AC018946.1 AC019257.2 AC020931.1
AC020934.2 AC020978.4 AC022007.1 AC022146.2 AC022182.1 AC022364.1 AC022509.3 AC022509.4 AC022916.1 AC023137.1 AC024575.1 AC025370.1 AC025437.3 AC025437.5 AC026124.1 AC026124.2 AC026191.1 AC026401.1 AC026401.2 AC026471.1 AC026471.4 AC026688.2 AC027031.2 AC027088.2 AC027449.1
AC027682.4 AC034102.6 AC040170.1 AC040904.1 AC044849.1 AC051619.7 AC053503.5 AC063962.1 AC064801.1 AC064836.3 AC067750.1 AC067751.1 AC068025.1 AC068234.3 AC068418.1 AC068790.6 AC068831.6 AC069234.4 AC069366.2 AC073283.2 AC073508.3 AC073896.4 AC074032.1 AC074194.1 AC074212.1
AC078802.1 AC078846.1 AC078880.1 AC079305.1 AC079313.2 AC079336.1 AC079447.1 AC083801.2 AC084018.1 AC084211.1 AC084346.1 AC087235.2 AC087289.2 AC087292.1 AC087521.3 AC090181.2 AC090206.1 AC090607.5 AC090630.1 AC090844.2 AC090912.1 AC091045.1 AC091185.1 AC091212.1 AC091271.1
AC092067.1 AC092675.1 AC092720.1 AC092944.1 AC093074.1 AC093152.1 AC093627.3 AC095057.2 AC099684.3 AC100778.3 AC100791.2 AC100791.3 AC103702.1 AC103724.3 AC104123.1 AC104506.1 AC104662.2 AC104836.1 AC104985.2 AC105389.1 AC106791.2 AC107294.3 AC107373.2 AC108448.1 AC108482.1
AC109597.2 AC110285.5 AC110769.2 AC112220.2 AC112236.2 AC113189.3 AC113398.2 AC114956.1 AC115102.1 AC116025.2 AC116667.1 AC118755.2 AC123595.2 AC124016.2 AC124067.1 AC124067.2 AC124067.4 AC124276.1 AC125494.1 AC126696.1 AC126773.6 AC127002.2 AC133550.3 AC133552.5 AC135050.5
AC135178.4 AC135371.1 AC136424.2 AC138932.5 AC139493.2 AC142472.1 AC145207.2 AC147067.1 AC243547.2 AC243585.2 AC243654.3 AC243773.2 AC243960.1 AC254629.1 ACAA2 ACAA2P1 ACACA ACADM ACAP3 ACAT2 ACBD3 ACBD5 ACE ACHE ACIN1
ACKR2 ACOT7 ACOX1 ACP3 ACSF2 ACSL3 ACSL4 ACSL6 ACSS1 ACSS2 ACTN1 ACTN1-DT ACTR3 ACVR1 AD000671.3 ADAM15 ADAM17 ADAMTS1 ADAMTS16 ADAMTS19 ADAMTS3 ADAMTS6 ADAMTSL5 ADAP2 ADAR
ADARB2 ADCK1 ADCK5 ADCY6 ADCY6-DT ADCY7 ADCYAP1 ADD3 ADD3-AS1 ADGRA2 ADGRE5 ADGRF3 ADGRL1 ADGRL2 ADGRV1 ADIPOR1 ADISSP ADK ADORA1 ADPRHL1 ADRA1A ADRA1D ADRA2A ADRA2C ADSL
AF067845.5 AF111167.1 AF129075.2 AF129408.1 AF213884.3 AFAP1 AFF3 AFF4 AFF4-DT AFG1L AFG3L2 AGAP2-AS1 AGAP3 AGBL5 AGFG2 AGGF1 AGL AGPAT2 AGPAT3 AGPAT5 AGPS AGPS-DT AGTPBP1 AHCYL1 AHNAK
AHR AIG1 AIRIM AJUBA AK3 AKAP10 AKAP13 AKAP2 AKAP7 AKIP1 AKIRIN2 AKNA AKR7A2 AKT3 AL008635.1 AL008721.2 AL021578.1 AL022323.5 AL022328.1 AL022724.2 AL023803.3 AL023806.1 AL031432.3 AL031773.1 AL033384.2
AL034428.1 AL035420.3 AL035425.2 AL049597.2 AL049648.1 AL049651.2 AL049794.2 AL109811.4 AL109976.1 AL118556.1 AL121672.1 AL121772.2 AL122125.1 AL133215.3 AL133304.1 AL135905.1 AL136301.1 AL137060.3 AL137856.1 AL138767.1 AL138831.1 AL139099.1 AL139099.4 AL139412.1 AL157392.3
AL158211.3 AL160291.1 AL160313.1 AL160411.1 AL161729.2 AL161937.1 AL162171.1 AL162386.2 AL162464.1 AL162595.2 AL163953.1 AL353708.3 AL353771.1 AL355001.2 AL355112.1 AL355482.1 AL355803.1 AL356289.1 AL356488.2 AL357033.3 AL357127.1 AL357314.1 AL358115.1 AL358781.1 AL358790.1
AL358933.1 AL359711.2 AL359764.1 AL359915.1 AL360012.1 AL360181.4 AL360268.2 AL365436.2 AL390254.1 AL390816.2 AL392046.1 AL392172.1 AL442128.2 AL512791.1 AL590302.1 AL592431.1 AL627171.1 AL645608.2 AL645608.8 AL645939.4 AL645941.1 AL663074.1 AL731577.1 AL732314.4 ALAD
ALCAM ALDH1A2 ALDH3A1 ALDH3A2 ALDH7A1 ALDOA ALG3 ALKBH3-AS1 ALKBH5 ALOX12P2 ALOXE3 ALYREF AMACR AMBRA1 AMIGO2 AMOT AMOTL1 AMPD2 AMPD3 AMZ2 ANAPC11 ANAPC13 ANAPC2 ANG ANK1
ANK2 ANK3 ANKDD1B ANKEF1 ANKIB1 ANKMY2 ANKRD10 ANKRD11 ANKRD11-AS2 ANKRD12 ANKRD13B ANKRD16 ANKRD18B ANKRD20A3P ANKRD20A5P ANKRD20A8P ANKRD24 ANKRD28 ANKRD37 ANKRD40 ANKRD42 ANKRD42-DT ANKRD44 ANKRD54 ANKRD55-AS1
ANKRD6 ANKRD65 ANKS1B ANKS3 ANO3 ANO6 ANO8 ANTKMT ANXA1 ANXA11 ANXA2 ANXA2R ANXA2R-AS1 ANXA3 ANXA9 AOPEP AP000254.2 AP000317.1 AP000347.2 AP000640.1 AP000692.2 AP000697.1 AP000769.2 AP000781.1 AP000821.1
AP000894.4 AP000936.1 AP001062.2 AP001107.3 AP001172.2 AP001267.2 AP001363.2 AP001412.1 AP001469.1 AP001619.1 AP003064.2 AP003119.3 AP003174.1 AP005131.2 AP005432.1 AP006623.1 AP1G1 AP1G2 AP1S2 AP2B1 AP3B1 AP3M1 AP3M2 AP4B1 AP4S1
AP5M1 APAF1 APBB2 APC APC2 APH1A APH1B APLN APLP1 APOBEC3B APOBEC3C APOBEC3D APOBEC3H APOLD1 APOO APOOL APP APP-DT APRT AQP10 ARAP2 ARAP2-AS1 ARB2A ARF3 ARF4
ARF5 ARFGAP3 ARFGEF1 ARFGEF1-DT ARHGAP10 ARHGAP11B-DT ARHGAP12 ARHGAP17 ARHGAP24 ARHGAP27 ARHGAP29 ARHGAP29-AS1 ARHGAP32 ARHGAP4 ARHGAP40 ARHGAP45 ARHGAP5 ARHGEF10 ARHGEF18 ARHGEF2 ARHGEF26 ARHGEF26-AS1 ARHGEF28 ARHGEF37 ARHGEF6
ARHGEF7 ARHGEF9 ARID1A ARID1B ARID3B ARID5B ARIH1 ARL3 ARL4C ARL5B ARL6IP1 ARL6IP4 ARL8B ARLNC1 ARMC2 ARMC3 ARMC7 ARMH4 ARNT ARPC3 ARPC5 ARPC5L ARRB2 ARRDC1 ARRDC2
ARRDC3 ARSK ARV1 ARVCF ASB1 ASB2 ASCC1 ASCC2 ASF1A ASGR1 ASH1L ASH2L ASIC1 ASIC2 ASIP ASNS ASNSD1 ASPH ASPHD1 ASPM ASPSCR1 ASTE1 ASXL2 ATAD1 ATAD2
ATAD3A ATF1 ATF2 ATF4 ATF6-DT ATF7IP ATG12 ATG3 ATG5 ATIC ATL2 ATM ATN1 ATOH8 ATOSA ATOSB ATOX1 ATP10D ATP11A ATP11C ATP1B1 ATP23 ATP2A1-AS1 ATP2A3 ATP2B1
ATP2B4 ATP2C1 ATP4A ATP5F1E ATP5IF1 ATP5PB ATP5PF ATP6V0A2 ATP6V0D2 ATP6V1F ATP7A ATP8A1 ATPAF1 ATPAF2 ATR ATRX ATXN2 ATXN2-AS ATXN3 ATXN7 ATXN7L1 AURKAIP1 AUTS2 AVL9 AVPI1
AXIN2 AXL B2M B3GALT9 B3GNT4 B4GALNT3 B4GALT3 B4GALT6 BACH2 BAG4 BAG6 BAHCC1 BAIAP2 BAIAP3 BAK1 BANF1 BARX2 BASP1 BASP1-AS1 BATF3 BAX BAZ1A BAZ1A-AS1 BAZ2A BAZ2B
BBLN BBOF1 BBS12 BBS2 BBS7 BBS7-DT BCAN-AS2 BCAP29 BCAR1 BCAR3 BCAS4 BCKDK BCL2L1 BCL2L12 BCL6 BCO1 BCRP2 BCRP3 BDKRB2 BECN1 BEGAIN BEND3 BEND6 BEST1 BET1L
BFSP1 BGLAP BHLHA15 BHLHE22-AS1 BHLHE40 BHLHE40-AS1 BHLHE41 BICD1 BICDL1 BICRAL BIRC2 BISPR BIVM BLM BLOC1S1 BLTP1 BLTP2 BLTP3A BLZF1 BMAL1 BMAL2 BMP8B BMPER BMPR1A BMPR2
BMS1 BMS1P1 BMS1P4 BMS1P4-AGAP5 BNC2 BOLA1 BORA BORCS7 BPIFC BPTF BRAT1 BRCA1 BRD2 BRD4 BRF1 BRF2 BRI3 BRINP2 BRIX1 BRMS1 BRPF1 BRWD1 BSCL2 BSG BST2
BSX BTAF1 BTBD1 BTF3L4 BUD31 BX284668.6 BYSL BZW2 C10orf95-AS1 C11orf52 C11orf65 C11orf71 C11orf91 C12orf43 C12orf76 C14orf93 C15orf61 C15orf62 C17orf100 C17orf75 C18orf32 C19orf12 C19orf38 C19orf53 C1D
C1GALT1C1L C1orf198 C1orf21 C1orf21-DT C1orf220 C1orf54 C1orf56 C1QTNF1 C1QTNF6 C1RL C20orf141 C20orf203 C20orf204 C22orf46P C2orf15 C3orf80 C4orf33 C4orf51 C5AR1 C5orf22 C5orf34 C6orf118 C6orf47 C6orf58 C6orf62
C9 C9orf78 C9orf85 CA14 CAAP1 CAB39 CAB39L CABLES1 CABLES2 CACHD1 CACNA1A CACNA1D CACNB2 CACNG2 CACUL1 CADM2 CAGE1 CALM1 CALM2 CAMK2N1 CAMK2N2 CAMSAP2 CAMTA1 CAND1 CAND2
CANX CAP1 CAP2 CAPN15 CAPN2 CAPNS1 CAPS2 CAPZA1 CAPZA2 CAPZB CARD10 CARMIL2 CARS2 CASP7 CAST CASTOR2 CASTOR3P CATSPERD CATSPERG CBFA2T2 CBLN3 CBR3-AS1 CBX3 CBX4 CBX5
CBX8 CC2D1B CCAR2 CCBE1 CCDC102B CCDC106 CCDC107 CCDC112 CCDC12 CCDC136 CCDC137 CCDC14 CCDC159 CCDC163 CCDC169 CCDC169-SOHLH2 CCDC175 CCDC183 CCDC187 CCDC192 CCDC200 CCDC28B CCDC33 CCDC33-AS1 CCDC34
CCDC43 CCDC57 CCDC59 CCDC62 CCDC7 CCDC77 CCDC83 CCDC85C CCDC88A CCDC88C CCDC9 CCDC91 CCDC92B CCHCR1 CCL2 CCN5 CCNC CCND1 CCND3 CCNI CCNL1 CCNO CCNO-DT CCNT1 CCNY
CCNYL1 CCP110 CCPG1 CCR10 CCS CCSAP CCT2 CCT3 CCT6B CCT7 CCT8 CD101-AS1 CD164 CD276 CD2BP2 CD320 CD37 CD55 CD59 CD63 CD68 CD79A CD8A CD99L2 CDC123
CDC14A CDC14B CDC23 CDC37 CDC42 CDC42BPA CDC42EP4 CDC42SE1 CDC7 CDC73 CDCA2 CDCA3 CDCA4 CDCA7 CDCA7L CDCA8 CDH2 CDH22 CDH24 CDIN1 CDIPT CDIPTOSP CDK1 CDK11A CDK11B
CDK12 CDK13 CDK14 CDK18 CDK19 CDK4 CDK5R1 CDK5R2 CDK5RAP1 CDK5RAP2 CDK6 CDK8 CDKL5 CDKN2C CDKN2D CDRT15P3 CDYL2 CEACAM21 CEBPA CEBPA-DT CEBPG CECR3 CELF2 CELSR1 CELSR2
CEMP1 CEND1 CENPK CENPM CENPT CENPU CENPX CEP112 CEP120 CEP126 CEP15 CEP152 CEP164 CEP164P1 CEP192P1 CEP250 CEP55 CEP57L1 CEP63 CEP68 CEP76 CEP83 CEP83-DT CEP97 CERCAM
CFAP161 CFAP20 CFAP206 CFAP251 CFAP263 CFAP298 CFAP298-TCP10L CFAP300 CFAP410 CFAP43 CFAP57 CFAP61 CFAP65 CFAP97 CFAP99 CFDP1 CFL1 CFL1P1 CFL2 CFLAR CHAC1 CHCHD1 CHCHD3 CHCHD5 CHCT1
CHD1 CHD1L CHD2 CHD3 CHD5 CHD6 CHD7 CHD9 CHEK2 CHIC2 CHKB CHKB-CPT1B CHKB-DT CHLSN CHMP1B CHMP7 CHN1 CHP1 CHPF CHRAC1 CHRM1 CHRNA5 CHRNA7 CHRNB1 CHRNE
CHST11 CHST14 CHSY3 CIAO1 CIC CILK1 CIMAP3 CIROP CIRSR CISD1 CITED2 CIZ1 CKB CLASP1 CLASP2 CLCN3 CLCN3P1 CLCN6 CLCN7 CLDN14-AS1 CLDN23 CLDN4 CLIC1 CLIC4 CLIP1
CLN3 CLN5 CLN8 CLOCK CLPB CLPTM1L CLSPN CLSTN1 CLSTN3 CLTA CLTC CLTCL1 CMAHP CMKLR2 CMTM6 CMTR2 CNBD2 CNGA1 CNIH3 CNIH3-AS2 CNN2 CNN3 CNNM3 CNOT12 CNOT2
CNOT7 CNR1 CNTD1 CNTN1 CNTNAP1 COA3 COA5 COCH COIL COL13A1 COL14A1 COL17A1 COL24A1 COL25A1 COL25A1-DT COL6A5 COL8A1 COL9A3 COMMD10 COMMD3 COMMD4 COMMD5P1 COMMD6 COMT COP1
COPA COPS4 COPS7A COPS7B COPS9 COPZ1 COQ10A COQ10B COQ5 COQ6 COQ8A COQ8B CORO1A CORO2A CORO6 COX11 COX14 COX18 COX20 COX6B1 COX7A2L COX8CP1 COXFA4 CPA6 CPD
CPEB1 CPEB2 CPEB3 CPLX2 CPM CPNE8 CPOX CPSF1 CPSF2 CPSF4 CPSF4L CPT1A CPVL CPZ CRACD CRACR2A CRAMP1 CREB3L2-AS1 CREB3L4 CREB5 CREBBP CREBL2 CREBRF CREBZF CREM
CRIPTO CRISPLD1 CRK CRKL CRLF3 CRNKL1 CRPPA-AS1 CRTAC1 CRTC3-AS1 CRYZL1 CS CSAD CSDE1 CSGALNACT1-AS1 CSK CSNK1A1 CSNK1D CSNK1G1 CSNK2B CSPG4 CSRNP2 CSRNP3 CSRP2 CSTBP1 CSTF2T
CSTPP1 CTBP2 CTC1 CTDP1 CTDSP1 CTDSP2 CTDSPL CTDSPL2 CTH CTNNA1 CTNNAL1 CTNNB1 CTNNBIP1 CTPS1 CTR9 CTSB CTSC CTTNBP2 CUL3 CUL4A CUL4B CUL9 CUX1 CXADR CXCL1
CXCL16 CXCL2 CXCL3 CXCL8 CXCR4 CXXC4-AS1 CYB5B CYB5D2 CYGB CYP26A1 CYP27B1 CYP2E1 CYP2R1 CYP2S1 CYP39A1 CYP4V2 CYP4X1 CYREN CYRIB CYTH1 DAAM1 DAB2 DACH1 DAGLB DAP-DT
DAPP1 DARS1 DARS1-AS1 DAZAP1 DBNDD1 DBNDD2 DBNL DCAF11 DCAF4 DCAF5 DCAF6 DCAF7 DCAF8-DT DCBLD2 DCDC2 DCDC2B DCLK1 DCLRE1B DCLRE1C DCPH1 DCUN1D2 DDAH2 DDB1 DDB2 DDIT4
DDN DDOST DDR1 DDX10 DDX20 DDX27 DDX39A DDX39B DDX3X DDX42 DDX47 DDX50 DDX51 DDX54 DDX55 DDX56 DDX59 DELE1 DENND1B DENND2B DENND3 DENND4B DENND5A DENR DEPDC1
DEPDC7 DERA DERL2 DESI1 DESI2 DGKE DGKQ DHCR7 DHCR7-DT DHFR2 DHRS11 DHRS13 DHRS3 DHRS4L1 DHRS7 DHTKD1 DHX33 DHX35 DHX36 DIABLO DIAPH1 DIAPH3 DIAPH3-AS1 DICER1 DICER1-AS1
DIDO1 DIP2C DIP2C-AS1 DIPK2A DIRAS2 DIRC3 DISC1 DIXDC1 DKK1 DKK2 DLC1 DLEU2 DLG3 DLG5 DLL3 DLX2 DLX2-DT DLX4 DLX6 DMAC2L DMAP1 DMKN DMRTA1 DMXL1 DNAAF4
DNAAF4-CCPG1 DNAAF8 DNAH12 DNAH6 DNAI1 DNAJB1 DNAJB12 DNAJB2 DNAJB4 DNAJB6 DNAJB9 DNAJC17 DNAJC18 DNAJC22 DNAJC25 DNAJC25-GNG10 DNAJC5B DNAJC9 DNAJC9-AS1 DNAL4 DNASE1 DNASE2 DNM1 DNM1L DNPEP
DNTTIP1 DOCK11 DOCK3 DOCK4 DOK1 DONSON DOP1A DOP1B DPF1 DPF3 DPH5 DPH5-DT DPP8 DPP9 DPY19L2P3 DPYSL2 DR1 DRC10 DRC8 DRD4 DRG1 DRG2 DROSHA DSCC1 DSE
DST DSTN DSTYK DTD1 DTNA DTWD1 DTWD2 DUSP1 DUSP12 DUSP14 DUSP4 DUSP5 DUSP6 DUT DXO DYM DYNC1I1 DYNC2H1 DYNC2I1 DYNLL1 DYNLRB1 DYNLT1 DYNLT3 DYRK1A DYRK2
DYSF DZANK1 DZIP1L E2F3 E2F6 E2F7 EAF1 EAPP EBF1 EBF4 EBNA1BP2 EBPL ECE1 ECE2 ECH1 ECI1 ECM1 ECT2 EDA EDA2R EDC4 EDEM2 EDEM3 EDRF1-DT EEF1A1
EEF1A1P4 EEF1D EEF1E1 EEF2 EEF2K EFCAB11 EFCAB14 EFCAB14-AS1 EFCAB5 EFCAB7 EFHC1 EFL1 EFNA1 EFNA3 EFNA5 EFNB2 EFNB3 EGFLAM-AS1 EGLN1 EGLN2 EGR2 EGR3 EHBP1L1 EHD1 EHD4
EHMT1 EHMT2 EID1 EIF1 EIF1AD EIF1AX EIF2AK4 EIF2B2 EIF2B3 EIF2B5 EIF3G EIF3H EIF3K EIF4A1 EIF4EBP1 EIF4EBP2 EIF4G2 EIF4H EIF6 EIPR1 ELAC2 ELAVL1 ELF1 ELF3 ELFN1-AS1
ELK1 ELK3 ELL ELL2 ELL3 ELMO2 ELMOD1 ELMOD3 ELOA ELOVL1 ELP3 ELSPBP1 EMB EMC1-AS1 EMC3 EMC6 EMC7 EMC9 EML1 EML2 EMP2 EMX2 EMX2OS EN2 EN2-DT
ENAH ENC1 ENKUR ENO1 ENO1-AS1 ENO2 ENPEP ENPP5 ENSG00000004866 ENSG00000111671 ENSG00000137843 ENSG00000139323 ENSG00000145391 ENSG00000151327 ENSG00000154874 ENSG00000156273 ENSG00000158169 ENSG00000159216 ENSG00000163156 ENSG00000164393 ENSG00000164616 ENSG00000166272 ENSG00000166848 ENSG00000168852 ENSG00000169084
ENSG00000171714 ENSG00000172014 ENSG00000174403 ENSG00000174840 ENSG00000175170 ENSG00000176124 ENSG00000176700 ENSG00000177337 ENSG00000178636 ENSG00000180071 ENSG00000181135 ENSG00000181222 ENSG00000184414 ENSG00000186184 ENSG00000186369 ENSG00000188002 ENSG00000188185 ENSG00000188459 ENSG00000196605 ENSG00000196826 ENSG00000197182 ENSG00000198106 ENSG00000198948 ENSG00000199975 ENSG00000200304
ENSG00000203706 ENSG00000203804 ENSG00000204685 ENSG00000204860 ENSG00000205534 ENSG00000206120 ENSG00000213160 ENSG00000213204 ENSG00000214145 ENSG00000214161 ENSG00000214533 ENSG00000214875 ENSG00000215154 ENSG00000215878 ENSG00000215905 ENSG00000217643 ENSG00000217746 ENSG00000217801 ENSG00000217862 ENSG00000219491 ENSG00000219993 ENSG00000220378 ENSG00000223635 ENSG00000223745 ENSG00000223791
ENSG00000223813 ENSG00000224032 ENSG00000224086 ENSG00000224093 ENSG00000224407 ENSG00000224579 ENSG00000224614 ENSG00000224616 ENSG00000224647 ENSG00000224786 ENSG00000224856 ENSG00000225039 ENSG00000225173 ENSG00000225264 ENSG00000225422 ENSG00000225506 ENSG00000225675 ENSG00000225727 ENSG00000225760 ENSG00000225850 ENSG00000225979 ENSG00000226133 ENSG00000226435 ENSG00000226515 ENSG00000226580
ENSG00000226756 ENSG00000226803 ENSG00000226856 ENSG00000226944 ENSG00000227141 ENSG00000227398 ENSG00000227589 ENSG00000227702 ENSG00000227775 ENSG00000227803 ENSG00000227946 ENSG00000228043 ENSG00000228065 ENSG00000228175 ENSG00000228242 ENSG00000228265 ENSG00000228288 ENSG00000228327 ENSG00000228485 ENSG00000228624 ENSG00000228737 ENSG00000228839 ENSG00000228903 ENSG00000228956 ENSG00000229539
ENSG00000229582 ENSG00000229590 ENSG00000229715 ENSG00000229989 ENSG00000230021 ENSG00000230555 ENSG00000230658 ENSG00000230821 ENSG00000231170 ENSG00000231188 ENSG00000231294 ENSG00000231409 ENSG00000231441 ENSG00000231566 ENSG00000231793 ENSG00000231802 ENSG00000232065 ENSG00000232298 ENSG00000232912 ENSG00000233483 ENSG00000233639 ENSG00000233672 ENSG00000233730 ENSG00000233766 ENSG00000233929
ENSG00000234041 ENSG00000234076 ENSG00000234193 ENSG00000234233 ENSG00000234636 ENSG00000234685 ENSG00000234688 ENSG00000234690 ENSG00000234789 ENSG00000235214 ENSG00000235647 ENSG00000235790 ENSG00000235910 ENSG00000235924 ENSG00000236021 ENSG00000236056 ENSG00000236164 ENSG00000236200 ENSG00000236269 ENSG00000237054 ENSG00000237126 ENSG00000237170 ENSG00000237263 ENSG00000237331 ENSG00000237436
ENSG00000237601 ENSG00000237863 ENSG00000237879 ENSG00000237980 ENSG00000238045 ENSG00000240875 ENSG00000241098 ENSG00000241383 ENSG00000241690 ENSG00000241990 ENSG00000243479 ENSG00000243864 ENSG00000244036 ENSG00000244513 ENSG00000244573 ENSG00000244619 ENSG00000245526 ENSG00000245552 ENSG00000245694 ENSG00000245904 ENSG00000245958 ENSG00000246560 ENSG00000246596 ENSG00000248050 ENSG00000248121
ENSG00000248222 ENSG00000248275 ENSG00000248503 ENSG00000248807 ENSG00000249069 ENSG00000249112 ENSG00000249293 ENSG00000249407 ENSG00000249421 ENSG00000249494 ENSG00000249572 ENSG00000249673 ENSG00000249776 ENSG00000249898 ENSG00000250115 ENSG00000250299 ENSG00000250339 ENSG00000250362 ENSG00000250384 ENSG00000250603 ENSG00000250629 ENSG00000250634 ENSG00000250762 ENSG00000250770 ENSG00000251011
ENSG00000251015 ENSG00000251079 ENSG00000251301 ENSG00000251439 ENSG00000251461 ENSG00000251537 ENSG00000251670 ENSG00000253172 ENSG00000253227 ENSG00000253266 ENSG00000253552 ENSG00000253677 ENSG00000253720 ENSG00000253852 ENSG00000254010 ENSG00000254348 ENSG00000254483 ENSG00000254536 ENSG00000254979 ENSG00000255136 ENSG00000255139 ENSG00000255207 ENSG00000255330 ENSG00000255471 ENSG00000255507
ENSG00000255508 ENSG00000255568 ENSG00000255663 ENSG00000255725 ENSG00000255835 ENSG00000255992 ENSG00000256028 ENSG00000256155 ENSG00000256164 ENSG00000256594 ENSG00000256837 ENSG00000256861 ENSG00000256943 ENSG00000256950 ENSG00000257327 ENSG00000257379 ENSG00000257488 ENSG00000257725 ENSG00000257767 ENSG00000257839 ENSG00000258017 ENSG00000258048 ENSG00000258086 ENSG00000258101 ENSG00000258311
ENSG00000258325 ENSG00000258457 ENSG00000258653 ENSG00000258656 ENSG00000258665 ENSG00000258691 ENSG00000258704 ENSG00000258777 ENSG00000258790 ENSG00000258957 ENSG00000259053 ENSG00000259080 ENSG00000259132 ENSG00000259171 ENSG00000259251 ENSG00000259347 ENSG00000259348 ENSG00000259424 ENSG00000259522 ENSG00000259570 ENSG00000259581 ENSG00000259595 ENSG00000259641 ENSG00000259664 ENSG00000259675
ENSG00000259685 ENSG00000259700 ENSG00000259712 ENSG00000259788 ENSG00000259826 ENSG00000259827 ENSG00000259943 ENSG00000260123 ENSG00000260233 ENSG00000260282 ENSG00000260342 ENSG00000260352 ENSG00000260404 ENSG00000260430 ENSG00000260443 ENSG00000260519 ENSG00000260714 ENSG00000260729 ENSG00000260927 ENSG00000261067 ENSG00000261147 ENSG00000261348 ENSG00000261416 ENSG00000261431 ENSG00000261832
ENSG00000261886 ENSG00000262099 ENSG00000262420 ENSG00000262633 ENSG00000262703 ENSG00000263017 ENSG00000263020 ENSG00000263212 ENSG00000263809 ENSG00000263917 ENSG00000263934 ENSG00000263963 ENSG00000264070 ENSG00000264300 ENSG00000264772 ENSG00000264914 ENSG00000264920 ENSG00000265179 ENSG00000265342 ENSG00000265451 ENSG00000265794 ENSG00000265818 ENSG00000266013 ENSG00000266086 ENSG00000266575
ENSG00000266707 ENSG00000266913 ENSG00000266929 ENSG00000266989 ENSG00000267001 ENSG00000267002 ENSG00000267059 ENSG00000267173 ENSG00000267174 ENSG00000267239 ENSG00000267280 ENSG00000267314 ENSG00000267322 ENSG00000267395 ENSG00000267452 ENSG00000267561 ENSG00000267740 ENSG00000267750 ENSG00000267852 ENSG00000268083 ENSG00000268870 ENSG00000269547 ENSG00000270149 ENSG00000270316 ENSG00000270562
ENSG00000270604 ENSG00000270761 ENSG00000270876 ENSG00000271040 ENSG00000271192 ENSG00000271267 ENSG00000271343 ENSG00000271414 ENSG00000271474 ENSG00000271576 ENSG00000271616 ENSG00000271741 ENSG00000271855 ENSG00000271857 ENSG00000271918 ENSG00000271949 ENSG00000271980 ENSG00000272086 ENSG00000272146 ENSG00000272172 ENSG00000272192 ENSG00000272205 ENSG00000272273 ENSG00000272523 ENSG00000272524
ENSG00000272562 ENSG00000272645 ENSG00000272647 ENSG00000272657 ENSG00000272662 ENSG00000272677 ENSG00000272679 ENSG00000272721 ENSG00000272801 ENSG00000272822 ENSG00000272894 ENSG00000272896 ENSG00000272931 ENSG00000272933 ENSG00000273009 ENSG00000273015 ENSG00000273046 ENSG00000273269 ENSG00000273433 ENSG00000273654 ENSG00000273724 ENSG00000273961 ENSG00000274396 ENSG00000274430 ENSG00000274655
ENSG00000274864 ENSG00000274915 ENSG00000274922 ENSG00000274934 ENSG00000275011 ENSG00000275038 ENSG00000275198 ENSG00000275406 ENSG00000275589 ENSG00000275613 ENSG00000275646 ENSG00000275674 ENSG00000276074 ENSG00000276214 ENSG00000276496 ENSG00000276528 ENSG00000276771 ENSG00000276784 ENSG00000277108 ENSG00000277496 ENSG00000277511 ENSG00000277524 ENSG00000277694 ENSG00000277782 ENSG00000278324
ENSG00000278334 ENSG00000278572 ENSG00000278580 ENSG00000278863 ENSG00000278952 ENSG00000278953 ENSG00000278963 ENSG00000278966 ENSG00000278987 ENSG00000278998 ENSG00000279040 ENSG00000279086 ENSG00000279126 ENSG00000279137 ENSG00000279174 ENSG00000279229 ENSG00000279257 ENSG00000279340 ENSG00000279369 ENSG00000279422 ENSG00000279473 ENSG00000279491 ENSG00000279601 ENSG00000279617 ENSG00000279691
ENSG00000279742 ENSG00000279781 ENSG00000279799 ENSG00000279865 ENSG00000279901 ENSG00000279957 ENSG00000280050 ENSG00000280117 ENSG00000280129 ENSG00000280139 ENSG00000280155 ENSG00000280194 ENSG00000280198 ENSG00000280232 ENSG00000280265 ENSG00000280311 ENSG00000280530 ENSG00000280571 ENSG00000280607 ENSG00000280734 ENSG00000280852 ENSG00000280893 ENSG00000280987 ENSG00000281126 ENSG00000281501
ENSG00000281808 ENSG00000281873 ENSG00000282682 ENSG00000282840 ENSG00000282996 ENSG00000283143 ENSG00000283147 ENSG00000283208 ENSG00000283224 ENSG00000283321 ENSG00000283390 ENSG00000283485 ENSG00000283515 ENSG00000283623 ENTPD1-AS1 ENTPD6 ENTREP2 ENY2 EOGT EOLA1 EOLA1-DT EOMES EP300 EP400 EPAS1
EPB41 EPB41L2 EPB41L4A EPCAM EPCIP-AS1 EPDR1 EPHA2 EPHA4 EPHA5 EPHA5-AS1 EPHB1 EPHX1 EPHX3 EPM2A EPM2AIP1 EPN2 EPN3 EPOR EPRS1 EPS15 EPS15-AS1 ERAL1 ERAP1 ERBB2 ERBB3
ERC1 ERCC5 ERG ERG28 ERGIC1 ERGIC2 ERGIC3 ERICH1 ERLIN1 ERMP1 ERRFI1 ESAM ESRP1 ESRP2 ESYT1 ETFBKMT ETHE1 ETNK2 ETS2 ETV1 ETV4 ETV5 EVA1A EVA1C EVI5
EVI5L EVL EWSAT1 EXD1 EXD2 EXD3 EXOC1L EXOC4 EXOC5 EXOC6 EXOC7 EXOSC3 EXPH5 EXT1 EXTL2 EXTL3 EXTL3-AS1 EYA1 EYA4 EZH1 F11R F2RL1 F3 F5 F8
FA2H FAAH FAAH2 FAAP100 FAAP20 FADS1 FADS2 FAF1 FALEC FAM107B FAM111B FAM114A2 FAM117B FAM131A FAM131B FAM131B-AS2 FAM133A FAM133B FAM135A FAM13A FAM13C FAM151B FAM151B-DT FAM169A FAM171A2
FAM174A FAM174A-DT FAM174C FAM181B FAM204A FAM20C FAM217B FAM219A FAM222B FAM227B FAM53B FAM76A FAM81A FAM86EP FAN1 FANCM FANK1 FANK1-AS1 FARP1 FASTKD5 FAT3 FAT4 FAXDC2 FBF1 FBH1
FBLN1 FBXL14 FBXL15 FBXL19 FBXL20 FBXO11 FBXO17 FBXO2 FBXO22 FBXO24 FBXO27 FBXO32 FBXO36 FBXO4 FBXO44 FBXO6 FBXO7 FBXW2 FBXW7 FBXW8 FCHO1 FCHSD2 FCRLA FDFT1 FDX1
FEM1B FEN1 FERMT2 FGD4 FGF1 FGF13 FGF13-AS1 FGF19 FGF21 FGF5 FGF9 FGFR2 FGFRL1 FGGY FHAD1 FHIP2B FHL1 FIBCD1 FIGNL1 FIS1 FIZ1 FKBP10 FKBP1B FKBP2 FKBP3
FLAD1 FLJ38576 FLNC-AS1 FLOT1 FLVCR1 FLVCR1-DT FMN1 FMN2 FMO5 FNBP4 FNDC1 FNDC3B FNIP2 FNTA FO704657.1 FOSL2 FOXA2 FOXB1 FOXD1 FOXD3-AS1 FOXJ1 FOXJ2 FOXJ3 FOXK2 FOXN2
FOXO1 FOXO3 FOXP1 FOXP2 FOXQ1 FPGS FRAS1 FRAT1 FRAT2 FREM1 FRG1 FRG1-DT FRG1HP FRMD3 FRMD4A FRMD4B FRMD5 FRMD6 FRMPD2 FRS2 FRS3 FRY FRYL FSAF1 FSD1L
FSTL1 FSTL4 FTCD FTH1 FTO FUCA2 FUNDC2 FURIN FUT1 FUZ FXR2 FXYD2 FYN FZD1 FZD5 FZD9 G2E3 G6PC3 GAB1 GABARAP GABARAPL1 GABBR1 GABPA GABPB2 GACAT2
GADD45A GADD45B GAL3ST1 GAL3ST4 GALC GALE GALK2 GALNT11 GALNT12 GALNT2 GALNT3 GALNT7 GALNT7-DT GALNT9 GALNTL5 GAPDH GAS1 GAS2L3 GAS5 GAS6 GATA6 GATA6-AS1 GATB GBA1 GBA1LP
GCAT GCC2 GCHFR GCLM GCN1 GCNT2 GCOM1 GDAP2 GDE1 GDF5 GDF9 GDPD1 GDPD3 GDPD5 GEMIN5 GEMIN7 GEMIN8 GET1 GFER GFI1 GFRA3 GFUS GGA2 GGCTP1 GGT1
GHR GIN1 GIPR GIT1 GJA1 GLB1L GLB1L3 GLCE GLDC GLI2 GLI3 GLI4 GLIDR GLIPR1L2 GLRB GLRX GLRX3 GLS GLT8D2 GLUD1P2 GLUD1P3 GLUL GLYCTK GMDS GMEB1
GML GMNC GMNN GMPPA GMPS GNA15-DT GNAI2 GNAL GNAS GNAT2 GNB4 GNG12-AS1 GNG2 GNG5 GNL1 GNL3 GNPAT GOLGA1 GOLGA3 GOLGA5 GOLGA8B GOLIM4 GOLM1 GOLPH3 GON7
GORASP1 GORASP2 GOSR2 GOT1 GOT1-DT GPA33 GPAM GPANK1 GPAT3 GPATCH8 GPBP1 GPC1 GPC1-AS1 GPC4 GPC5-AS1 GPER1 GPHN GPI GPLD1 GPM6B GPN1 GPR108 GPR146 GPR158 GPR180
GPR199P GPRC5C GPS1 GPSM3 GPT2 GPX1 GRAMD1A GRAMD1B GRAMD2B GRAMD4 GRB2 GREB1L GRHL3 GRID1-AS2 GRIP1 GRK3 GRK3-AS1 GRK5 GRM4 GRN GS1-24F4.2 GSE1 GSK3B GSK3B-DT GSPT1
GSR GSTK1 GSTO2 GSTP1 GSX1 GTF2A2 GTF2E2 GTF2H2C GTF2I GTF2IP12 GTF2IP4 GTF2IRD1P1 GTF3C3 GTF3C4 GTPBP1 GTPBP2 GTPBP3 GUCY1A1 GUCY1B1 GULP1 GUSBP11 GXYLT1 GXYLT2 GZF1 H1-0
H1-2 H2AC11 H2AC15 H2AC21 H2BC15 H2BC20P H3-3A H3-3B H3C9P H3P25 HACD3 HADHB HAPSTR1 HAR1B HAT1 HAUS2 HBP1 HBS1L HCAR3 HCFC1-AS1 HCFC2 HCG18 HCG20 HCG25 HDAC10
HDAC11 HDAC2 HDAC5 HDGF HDHD2 HEATR5A-DT HEBP2 HELZ HERC3 HERC5 HERC6 HERPUD2 HERPUD2-AS1 HES1 HES4 HES7 HEXA HEXA-AS1 HEXIM1 HEY1 HEY2 HEY2-AS1 HGSNAT HHAT HIC1
HIF1A-AS3 HIGD1A HINT3 HIPK1 HIPK1-AS1 HIRIP3 HIST1H3B HIVEP1 HIVEP3 HLA-DMA HLA-DQA1 HLCS HMBS HMGA2 HMGA2-AS1 HMGB1 HMGB2 HMGCL HMGCLL1 HMGN1 HMGN2 HMGN4 HNF4G HNRNPA0 HNRNPA1
HNRNPA2B1 HNRNPC HNRNPD HNRNPF HNRNPH3 HNRNPL HNRNPLL HNRNPM HNRNPU HNRNPUL1 HOMER1 HOOK2 HOTAIRM1 HOXA-AS3 HOXA1 HOXA10 HOXA11 HOXA11-AS HOXA3 HOXA4 HOXA5 HOXA7 HOXA9 HOXB-AS3 HOXB3
